# vulva (part 1 of 2)

Organism: Caenorhabditis elegans
Source: Alliance of Genome Resources curated wild-type expression

female genital.

Genes expressed here (729):
- nas-19: (Nematoda Life Stage, in situ reporter) PMID:15338614
- enol-1: (Nematoda Life Stage, in situ reporter) PMID:15338614
- igcm-3: (Nematoda Life Stage, in situ reporter) PMID:19341471
- ceh-74 (Homeobox domain-containing protein): (Nematoda Life Stage, in situ reporter) PMID:15338614
- cah-2: (Nematoda Life Stage, in situ reporter) PMID:22245567
- zfp-2: (Nematoda Life Stage, in situ reporter) PMID:17417969; (Nematoda Life Stage, in situ reporter) PMID:17244357
- clp-7: (Nematoda Life Stage, in situ reporter) PMID:22479198
- nlp-3: (Nematoda Life Stage, in situ reporter) PMID:10676452
- ham-3: (Nematoda Life Stage, in situ reporter) PMID:15338614
- haf-7: (Nematoda Life Stage, in situ reporter) PMID:15338614
- dpy-26: (adult hermaphrodite Ce, in situ reporter) PMID:22901814
- daf-18: (Nematoda Life Stage, in situ reporter) PMID:22916028
- rps-29: (Nematoda Life Stage, in situ reporter) PMID:15338614
- gap-2: (Nematoda Life Stage, in situ reporter) PMID:9619631; (Nematoda Life Stage, RNA in situ) PMID:9619631
- nhr-112: (Nematoda Life Stage, in situ reporter) PMID:15338614
- F42A8.1: (Nematoda Life Stage, RNA in situ) PMID:10611331
- ptc-3: (Nematoda Life Stage, in situ reporter) PMID:21215260
- D2045.9: (Nematoda Life Stage, in situ reporter) PMID:15338614
- mir-44: (Nematoda Life Stage, in situ reporter) PMID:18981266
- rpn-10 (26S proteasome non-ATPase regulatory subunit 4): (Nematoda Life Stage, in situ reporter) PMID:26828939
- png-1: (Nematoda Life Stage, in situ reporter) PMID:20130186
- alg-2: (Nematoda Life Stage, in situ reporter) PMID:22448270; (Nematoda Life Stage, expression assay) PMID:36790166
- syx-5 (Putative syntaxin-5): (Nematoda Life Stage, in situ reporter) PMID:15338614
- atf-6: (Nematoda Life Stage, in situ reporter) PMID:17244357
- mir-359: (Nematoda Life Stage, in situ reporter) PMID:18981266
- sdn-1: (Nematoda Life Stage, in situ reporter) PMID:16176946; (Nematoda Life Stage, immunohistochemistry) PMID:15456854
- E02D9.1: (Nematoda Life Stage, in situ reporter) PMID:15338614
- tent-5: (Nematoda Life Stage, in situ reporter) PMID:15338614
- src-2: (Nematoda Life Stage, in situ reporter) PMID:12527374
- srh-270: (Nematoda Life Stage, in situ reporter) PMID:29293491
- F52D10.2 (PID domain-containing protein): (Nematoda Life Stage, in situ reporter) PMID:15338614
- T28C6.7 (Kinesin motor domain-containing protein): (Nematoda Life Stage, in situ reporter) PMID:15338614
- uev-1: (Nematoda Life Stage, in situ reporter) PMID:21179194
- vrk-1: (Nematoda Life Stage, in situ reporter) PMID:15338614; (Nematoda Life Stage, in situ reporter) PMID:17174523
- flh-2 (FLYWCH transcription factor 2): (Nematoda Life Stage, in situ reporter) PMID:17244357
- gid-1: (Nematoda Life Stage, in situ reporter) PMID:15338614
- cah-3: (Nematoda Life Stage, in situ reporter) PMID:22245567
- dhs-31: (Nematoda Life Stage, in situ reporter) PMID:11997343
- crp-1: (Nematoda Life Stage, in situ reporter) PMID:15659649
- ins-10: (Nematoda Life Stage, in situ reporter) PMID:23539137
- rad-23: (newly molted young adult hermaphrodite Ce, in situ reporter) PMID:26490867
- ceh-48: (Nematoda Life Stage, in situ reporter) PMID:17244357
- txdc-9: (Nematoda Life Stage, in situ reporter) PMID:15009089
- tre-4: (Nematoda Life Stage, in situ reporter) PMID:15338614
- adss-1: (Nematoda Life Stage, in situ reporter) PMID:15338614
- nhr-132: (Nematoda Life Stage, in situ reporter) PMID:17244357
- hgrs-1: (Nematoda Life Stage, immunohistochemistry) PMID:15998324
- oma-1 (CCCH-type zinc finger protein oma-1): (Nematoda Life Stage, in situ reporter) PMID:17244357
- lin-13: (Nematoda Life Stage, in situ reporter) PMID:15338614
- arf-1: (Nematoda Life Stage, in situ reporter) PMID:15576487; (Nematoda Life Stage, in situ reporter) PMID:15338614
- gos-28: (Nematoda Life Stage, in situ reporter) PMID:19624756
- srbc-58: (Nematoda Life Stage, in situ reporter) PMID:15338614; (Nematoda Life Stage, in situ reporter) PMID:29293491
- memo-1: (adult Ce, in situ reporter) PMID:28085666; (L4 larva Ce, in situ reporter) PMID:28085666
- scav-3: (all stages Ce, in situ reporter) PMID:27810910
- ets-4: (Nematoda Life Stage, in situ reporter) PMID:20862312
- shn-1: (Nematoda Life Stage, immunohistochemistry) PMID:15013747
- nck-1: (Nematoda Life Stage, in situ reporter) PMID:21443870
- sma-9: (Nematoda Life Stage, in situ reporter) PMID:14627718
- arr-1: (Nematoda Life Stage, in situ reporter) PMID:15338614
- elo-6: (Nematoda Life Stage, in situ reporter) PMID:15340492
- cpl-1: (Nematoda Life Stage, in situ reporter) PMID:11707440
- abce-1: (Nematoda Life Stage, in situ reporter) PMID:15351708
- ptr-4: (L4 larva Ce, expression assay) PMID:34740248
- cgt-2: (Nematoda Life Stage, in situ reporter) PMID:21325339
- arf-6: (Nematoda Life Stage, in situ reporter) PMID:15576487
- C29G2.2: (Nematoda Life Stage, in situ reporter) PMID:15338614
- idh-1: (Nematoda Life Stage, in situ reporter) PMID:15338614
- tat-2: (Nematoda Life Stage, in situ reporter) PMID:22438816
- cct-1: (Nematoda Life Stage, in situ reporter) PMID:9434769
- hum-5: (Nematoda Life Stage, in situ reporter) PMID:15338614
- mir-237 (ncRNA): (Nematoda Life Stage, in situ reporter) PMID:18981266
- mls-1 (T-box transcription factor mls-1): (Nematoda Life Stage, in situ reporter) PMID:17244357
- rpl-7A: (Nematoda Life Stage, in situ reporter) PMID:15338614
- kars-1: (Nematoda Life Stage, in situ reporter) PMID:15338614
- hphd-1 (Hydroxyacid-oxoacid transhydrogenase, mitochondrial): (Nematoda Life Stage, in situ reporter) PMID:15338614
- pqbp-1.1: (Nematoda Life Stage, in situ reporter) PMID:15338614
- C13F10.7: (Nematoda Life Stage, in situ reporter) PMID:15338614
- sel-2: (Nematoda Life Stage, in situ reporter) PMID:17215302
- exc-7: (newly molted young adult hermaphrodite Ce, expression assay) PMID:32550450
- inx-5 (Innexin-5): (Nematoda Life Stage, in situ reporter) PMID:19621339; (Nematoda Life Stage, in situ reporter) PMID:12064609
- lin-17: (Nematoda Life Stage, in situ reporter) PMID:15369677
- mai-1: (Nematoda Life Stage, in situ reporter) PMID:28829773
- grd-12: (Nematoda Life Stage, in situ reporter) PMID:15338614
- sod-3: (6-days post-L4 adult hermaphrodite Ce, in situ reporter) PMID:27053445
- daf-2: (Nematoda Life Stage, expression assay) PMID:36284093
- rsbp-1: (Nematoda Life Stage, in situ reporter) PMID:22629462
- mir-80: (Nematoda Life Stage, in situ reporter) PMID:24009527; (Nematoda Life Stage, in situ reporter) PMID:18981266
- egl-27: (L4 larva Ce, in situ reporter) PMID:22901814
- puf-8: (Nematoda Life Stage, in situ reporter) PMID:16908630
- tes-1: (adult Ce, expression assay) PMID:36384139
- dre-1: (Nematoda Life Stage, in situ reporter) PMID:17336909
- csb-1 (DNA repair and recombination protein RAD54-like): (Nematoda Life Stage, RNA in situ) PMID:12095617
- lips-7: (Nematoda Life Stage, in situ reporter) PMID:25456848
- rsp-8: (Nematoda Life Stage, in situ reporter) PMID:15338614
- prkl-1: (Nematoda Life Stage, in situ reporter) PMID:24098140; (Nematoda Life Stage, in situ reporter) PMID:21912529
- scd-1: (Nematoda Life Stage, in situ reporter) PMID:15338614
- cpz-1: (Nematoda Life Stage, in situ reporter) PMID:14630920
- mcm-2: (Nematoda Life Stage, in situ reporter) PMID:15338614
- eat-17: (Nematoda Life Stage, in situ reporter) PMID:23792950
- gex-5: (Nematoda Life Stage, in situ reporter) PMID:15338614
- ketn-1: (Nematoda Life Stage, in situ reporter) PMID:15338614
- mir-230: (Nematoda Life Stage, in situ reporter) PMID:18981266
- sqst-1: (larva Ce, in situ reporter) PMID:28872980; (dauer larva Ce, in situ reporter) PMID:28872980
- lin-12: (Nematoda Life Stage, in situ reporter) PMID:9671583
- flcn-1: (Nematoda Life Stage, in situ reporter) PMID:23566034
- hex-2: (Nematoda Life Stage, in situ reporter) PMID:17636254
- pink-1: (Nematoda Life Stage, in situ reporter) PMID:19251702
- rpt-3: (Nematoda Life Stage, in situ reporter) PMID:15338614
- hut-1: (Nematoda Life Stage, in situ reporter) PMID:19270184
- mir-57: (Nematoda Life Stage, in situ reporter) PMID:18981266
- akt-1: (Nematoda Life Stage, in situ reporter) PMID:9716402
- mir-53: (Nematoda Life Stage, in situ reporter) PMID:18981266; (Nematoda Life Stage, in situ reporter) PMID:20421599
- hmg-1.1: (Nematoda Life Stage, in situ reporter) PMID:16777607
- ant-1.1: (Nematoda Life Stage, in situ reporter) PMID:19414600
- mom-5: (Nematoda Life Stage, in situ reporter) PMID:15620652
- srr-6: (Nematoda Life Stage, in situ reporter) PMID:15338614
- mir-231: (Nematoda Life Stage, in situ reporter) PMID:18981266
- ins-3: (Nematoda Life Stage, in situ reporter) PMID:23539137
- zipt-17: (Nematoda Life Stage, in situ reporter) PMID:15338614
- ldh-1: (Nematoda Life Stage, in situ reporter) PMID:15338614
- sur-7: (Nematoda Life Stage, in situ reporter) PMID:14685271
- plr-1: (Nematoda Life Stage, in situ reporter) PMID:25448694
- unc-32: (Nematoda Life Stage, in situ reporter) PMID:11441002
- dlat-1: (Nematoda Life Stage, in situ reporter) PMID:15338614
- enpl-1: (Nematoda Life Stage, expression assay) PMID:33037039
- nhr-23: (L4.3 larva Ce, expression assay) PMID:37129010; (L4.4 larva Ce, expression assay) PMID:37129010; 3 more
- lbp-5: (Nematoda Life Stage, in situ reporter) PMID:15338614
- dis-3: (Nematoda Life Stage, in situ reporter) PMID:15338614
- tsp-17 (Tetraspanin-17): (Nematoda Life Stage, in situ reporter) PMID:25474638
- nhr-85: (Nematoda Life Stage, in situ reporter) PMID:14738886
- metl-1: (Nematoda Life Stage, in situ reporter) PMID:15338614
- nhr-71: (Nematoda Life Stage, in situ reporter) PMID:17244357
- F23F1.5: (Nematoda Life Stage, in situ reporter) PMID:15338614
- plc-1 (1-phosphatidylinositol 4,5-bisphosphate phosphodiesterase epsilon-1;Phosphoinositide phospholipase C): (Nematoda Life Stage, in situ reporter) PMID:15355798
- C18F10.7: (Nematoda Life Stage, in situ reporter) PMID:15338614
- rbm-28 (RRM domain-containing protein): (Nematoda Life Stage, in situ reporter) PMID:15338614
- eaf-1: (Nematoda Life Stage, in situ reporter) PMID:21880729
- itr-1: (Nematoda Life Stage, in situ reporter) PMID:11237590
- div-1: (Nematoda Life Stage, in situ reporter) PMID:29775245
- egl-47: (Nematoda Life Stage, in situ reporter) PMID:15456826
- dmd-6: (Nematoda Life Stage, in situ reporter) PMID:23586691
- F53B1.2: (Nematoda Life Stage, in situ reporter) PMID:15338614
- rhr-1: (Nematoda Life Stage, in situ reporter) PMID:15338614
- vha-19: (Nematoda Life Stage, in situ reporter) PMID:22768351
- sago-1: (Nematoda Life Stage, expression assay) PMID:36790166; (Nematoda Life Stage, in situ reporter) PMID:15338614
- R13H4.5 (F-box domain-containing protein): (Nematoda Life Stage, in situ reporter) PMID:11997343
- ccdc-47: (Nematoda Life Stage, in situ reporter) PMID:15338614
- lips-6: (Nematoda Life Stage, in situ reporter) PMID:30953965
- nhr-91: (Nematoda Life Stage, in situ reporter) PMID:14738886
- gcy-28 (Receptor-type guanylate cyclase gcy-28): (Nematoda Life Stage, in situ reporter) PMID:15338614
- grl-14: (Nematoda Life Stage, in situ reporter) PMID:15338614
- baz-2: (Nematoda Life Stage, immunohistochemistry) PMID:10850666
- ham-1: (L3 larva Ce, in situ reporter) PMID:22901814
- rsf-1: (Nematoda Life Stage, in situ reporter) PMID:23294242
- his-2 (Histone H3): (Nematoda Life Stage, in situ reporter) PMID:15338614
- mnr-1: (Nematoda Life Stage, in situ reporter) PMID:15338614
- sem-2: (Nematoda Life Stage, in situ reporter) PMID:21307099
- eif-3.E: (Nematoda Life Stage, in situ reporter) PMID:15338614
- acn-1: (Nematoda Life Stage, in situ reporter) PMID:14559923
- snr-5 (putative small nuclear ribonucleoprotein F): (Nematoda Life Stage, in situ reporter) PMID:15338614
- bar-1: (Nematoda Life Stage, in situ reporter) PMID:15282167
- uig-1: (Nematoda Life Stage, in situ reporter) PMID:31042115
- srb-16: (Nematoda Life Stage, in situ reporter) PMID:29293491; (Nematoda Life Stage, in situ reporter) PMID:15338614
- eif-2Bepsilon: (Nematoda Life Stage, in situ reporter) PMID:15338614
- lin-18: (Nematoda Life Stage, in situ reporter) PMID:15369677
- acs-3: (Nematoda Life Stage, in situ reporter) PMID:20889131
- pad-1: (Nematoda Life Stage, in situ reporter) PMID:15338614
- eif-3.B: (Nematoda Life Stage, in situ reporter) PMID:15338614
- vps-37: (Nematoda Life Stage, in situ reporter) PMID:15338614
- best-13: (Nematoda Life Stage, in situ reporter) PMID:15338614
- nuc-1 (Deoxyribonuclease-2): (larva Ce, in situ reporter) PMID:19809494; (adult Ce, in situ reporter) PMID:19809494
- mir-47: (Nematoda Life Stage, in situ reporter) PMID:18981266
- tli-1: (Nematoda Life Stage, in situ reporter) PMID:15338614
- mir-90: (Nematoda Life Stage, in situ reporter) PMID:18981266
- tra-3: (Nematoda Life Stage, in situ reporter) PMID:22479198
- ral-1 (small monomeric GTPase): (Nematoda Life Stage, expression assay) PMID:30184501
- srp-6: (Nematoda Life Stage, in situ reporter) PMID:17889653
- rpt-2: (Nematoda Life Stage, in situ reporter) PMID:15338614
- R01E6.5 (Histidine-rich glycoprotein-like): (Nematoda Life Stage, RNA in situ) PMID:15987632
- fln-2 (Calponin-homology (CH) domain-containing protein;Filamin-A;ZM domain-containing protein): (Nematoda Life Stage, in situ reporter) PMID:21799850
- T26E3.4: (Nematoda Life Stage, in situ reporter) PMID:15338614
- apx-1: (Nematoda Life Stage, in situ reporter) PMID:19564624
- srb-17: (Nematoda Life Stage, in situ reporter) PMID:29293491
- tag-243: (Nematoda Life Stage, in situ reporter) PMID:15338614
- ins-1: (Nematoda Life Stage, in situ reporter) PMID:23539137
- rhr-2: (larva Ce, in situ reporter) PMID:26872996; (adult Ce, in situ reporter) PMID:26872996
- exoc-7 (Exocyst complex component 7): (Nematoda Life Stage, in situ reporter) PMID:22389680
- sftb-2: (Nematoda Life Stage, in situ reporter) PMID:15338614
- ergo-1: (Nematoda Life Stage, expression assay) PMID:36790166
- eif-6: (Nematoda Life Stage, in situ reporter) PMID:15338614
- daf-41: (Nematoda Life Stage, in situ reporter) PMID:25830239
- lim-8: (Nematoda Life Stage, in situ reporter) PMID:17761533
- ced-12: (Nematoda Life Stage, in situ reporter) PMID:15338614
- cox-6C: (larva Ce, in situ reporter) PMID:20226563; (adult Ce, in situ reporter) PMID:20226563; 1 more
- let-7: (L4 larva Ce, in situ reporter) PMID:25319259; (Nematoda Life Stage, in situ reporter) PMID:18981266
- lin-11: (Nematoda Life Stage, in situ reporter) PMID:15466489; (Nematoda Life Stage, in situ reporter) PMID:15338614; 3 more
- Y75B8A.7: (Nematoda Life Stage, in situ reporter) PMID:15338614
- R11.3: (Nematoda Life Stage, in situ reporter) PMID:15338614
- ipla-6: (Nematoda Life Stage, in situ reporter) PMID:15338614
- ZK899.2: (Nematoda Life Stage, RNA in situ) PMID:7581456
- hen-1: (Nematoda Life Stage, in situ reporter) PMID:12062106
- nrde-3: (Nematoda Life Stage, expression assay) PMID:36790166
- hmg-11: (Nematoda Life Stage, in situ reporter) PMID:15338614
- hlh-30: (Nematoda Life Stage, in situ reporter) PMID:24882217
- isp-1: (Nematoda Life Stage, in situ reporter) PMID:15338614
- lpr-3: (elongating embryo Ce, in situ reporter) PMID:28842397; (enclosing embryo Ce, in situ reporter) PMID:28842397; 2 more
- mir-56: (Nematoda Life Stage, in situ reporter) PMID:18981266
- nmy-2: (adult Ce, in situ reporter) PMID:28615630
- let-607 (CREB-H transcription factor homolog let-607): (Nematoda Life Stage, in situ reporter) PMID:17244357
- Y54E2A.4: (Nematoda Life Stage, in situ reporter) PMID:15338614
- sta-2: (Nematoda Life Stage, in situ reporter) PMID:21575913
- flp-34: (Nematoda Life Stage, in situ reporter) PMID:32576621
- hum-1: (Nematoda Life Stage, in situ reporter) PMID:15338614
- unc-71: (Nematoda Life Stage, immunohistochemistry) PMID:8970152
- cul-2: (Nematoda Life Stage, immunohistochemistry) PMID:10587644
- F36D4.5: (Nematoda Life Stage, in situ reporter) PMID:15338614
- pat-3: (Nematoda Life Stage, in situ reporter) PMID:21572423
- frm-4: (Nematoda Life Stage, in situ reporter) PMID:15338614
- mir-52: (Nematoda Life Stage, in situ reporter) PMID:20421599
- clp-9: (Nematoda Life Stage, in situ reporter) PMID:15338614
- trxr-2: (Nematoda Life Stage, in situ reporter) PMID:22836943
- far-3: (Nematoda Life Stage, RNA in situ) PMID:18636113
- gly-13: (Nematoda Life Stage, in situ reporter) PMID:9867843
- mir-59: (Nematoda Life Stage, in situ reporter) PMID:18981266
- ifa-4: (Nematoda Life Stage, expression assay) PMID:29945901
- bris-1: (Nematoda Life Stage, in situ reporter) PMID:15338614
- rnr-1: (Nematoda Life Stage, in situ reporter) PMID:15338614
- gon-14: (Nematoda Life Stage, in situ reporter) PMID:15133127; (Nematoda Life Stage, in situ reporter) PMID:16322520
- chin-1: (Nematoda Life Stage, in situ reporter) PMID:15338614
- akt-2: (Nematoda Life Stage, in situ reporter) PMID:9716402
- fax-1 (Nuclear hormone receptor family member fax-1): (Nematoda Life Stage, immunohistochemistry) PMID:16183052
- riok-1: (Nematoda Life Stage, in situ reporter) PMID:24929033
- arf-5: (Nematoda Life Stage, in situ reporter) PMID:15576487
- ppk-2: (Nematoda Life Stage, in situ reporter) PMID:15338614
- ztf-6: (Nematoda Life Stage, in situ reporter) PMID:17244357; (Nematoda Life Stage, in situ reporter) PMID:16777607
- let-418: (Nematoda Life Stage, in situ reporter) PMID:21060680
- sknr-1: (Nematoda Life Stage, in situ reporter) PMID:15338614
- fubl-1: (Nematoda Life Stage, in situ reporter) PMID:15338614
- nas-38: (Nematoda Life Stage, in situ reporter) PMID:15338614
- ser-3: (Nematoda Life Stage, in situ reporter) PMID:17021164
- cah-5: (Nematoda Life Stage, in situ reporter) PMID:22245567
- paqr-3: (Nematoda Life Stage, in situ reporter) PMID:21712952
- nas-37 (Zinc metalloproteinase nas-37): (Nematoda Life Stage, in situ reporter) PMID:15338614; (Nematoda Life Stage, in situ reporter) PMID:20109220
- mbr-1: (Nematoda Life Stage, in situ reporter) PMID:16139210
- rgl-1: (Nematoda Life Stage, in situ reporter) PMID:15338614
- bli-5: (Nematoda Life Stage, in situ reporter) PMID:16500660
- let-19: (Nematoda Life Stage, in situ reporter) PMID:15338614; (Nematoda Life Stage, in situ reporter) PMID:15073178
- ceh-88: (Nematoda Life Stage, in situ reporter) PMID:17244357; (Nematoda Life Stage, in situ reporter) PMID:15338614
- rncs-1: (Nematoda Life Stage, in situ reporter) PMID:18723671
- C09F5.1: (larva Ce, in situ reporter) PMID:29534049
- catp-6: (Nematoda Life Stage, in situ reporter) PMID:29547664
- clh-6: (adult Ce, in situ reporter) PMID:37058288; (Nematoda Life Stage, in situ reporter) PMID:15338614; 2 more
- nekl-3: (Nematoda Life Stage, in situ reporter) PMID:25523392
- slc-25A18.1: (Nematoda Life Stage, in situ reporter) PMID:15338614
- pes-7: (Nematoda Life Stage, in situ reporter) PMID:15338614; (Nematoda Life Stage, in situ reporter) PMID:8364222
- nlp-15: (Nematoda Life Stage, in situ reporter) PMID:10676452
- nog-1: (Nematoda Life Stage, in situ reporter) PMID:24552710
- ttc-17: (Nematoda Life Stage, in situ reporter) PMID:32694842
- bus-18: (Nematoda Life Stage, in situ reporter) PMID:20668164; (Nematoda Life Stage, in situ reporter) PMID:19035336
- zyx-1: (Nematoda Life Stage, in situ reporter) PMID:15338614
- plp-1: (Nematoda Life Stage, in situ reporter) PMID:15338614
- lin-54: (Nematoda Life Stage, in situ reporter) PMID:16777607
- ida-1: (Nematoda Life Stage, immunohistochemistry) PMID:15180830
- ceh-20: (Nematoda Life Stage, in situ reporter) PMID:17244357
- asna-1: (Nematoda Life Stage, in situ reporter) PMID:15338614
- atx-3: (Nematoda Life Stage, in situ reporter) PMID:15338614
- sams-3: (Nematoda Life Stage, in situ reporter) PMID:15338614
- teg-1: (Nematoda Life Stage, immunohistochemistry) PMID:28180320
- unc-63: (Nematoda Life Stage, in situ reporter) PMID:15338614
- inx-8: (Nematoda Life Stage, in situ reporter) PMID:19621339
- vhp-1: (Nematoda Life Stage, in situ reporter) PMID:15116070
- ceh-13 (Homeobox protein ceh-13): (Nematoda Life Stage, in situ reporter) PMID:17244357
- sqv-5: (Nematoda Life Stage, immunohistochemistry) PMID:12761549
- yap-1: (Nematoda Life Stage, in situ reporter) PMID:23396260
- unc-94 (Tropomodulin): (Nematoda Life Stage, in situ reporter) PMID:15338614
- acl-14: (Nematoda Life Stage, in situ reporter) PMID:15338614
- klf-3: (Nematoda Life Stage, in situ reporter) PMID:23586691
- nas-27: (Nematoda Life Stage, in situ reporter) PMID:20109220; (Nematoda Life Stage, in situ reporter) PMID:15338614
- dog-1: (Nematoda Life Stage, in situ reporter) PMID:15338614
- nhr-208: (Nematoda Life Stage, in situ reporter) PMID:17244357
- ins-8: (Nematoda Life Stage, in situ reporter) PMID:23539137
- chd-3: (Nematoda Life Stage, in situ reporter) PMID:21060680
- mccc-1: (Nematoda Life Stage, in situ reporter) PMID:15338614
- cdc-25.2: (Nematoda Life Stage, in situ reporter) PMID:15338614
- doxa-1: (Nematoda Life Stage, in situ reporter) PMID:23028364
- pptr-1: (Nematoda Life Stage, in situ reporter) PMID:19249087
- erp-44.1: (Nematoda Life Stage, in situ reporter) PMID:15338614
- got-1.2: (Nematoda Life Stage, in situ reporter) PMID:15338614
- lin-4: (Nematoda Life Stage, in situ reporter) PMID:18981266
- vig-1: (Nematoda Life Stage, in situ reporter) PMID:15338614; (Nematoda Life Stage, in situ reporter) PMID:18806471
- ife-2: (Nematoda Life Stage, in situ reporter) PMID:20530576
- bli-4: (Nematoda Life Stage, in situ reporter) PMID:7774813
- set-1: (Nematoda Life Stage, RNA in situ) PMID:12119097; (Nematoda Life Stage, in situ reporter) PMID:15338614
- dgn-1: (Nematoda Life Stage, in situ reporter) PMID:16611689
- dct-6: (Nematoda Life Stage, in situ reporter) PMID:15338614
- mir-42: (Nematoda Life Stage, in situ reporter) PMID:18981266
- kcc-1: (Nematoda Life Stage, in situ reporter) PMID:19675228
- dsh-1: (Nematoda Life Stage, expression assay) PMID:29348144; (Nematoda Life Stage, in situ reporter) PMID:21912529
- K09A9.6: (Nematoda Life Stage, in situ reporter) PMID:15338614
- srab-13: (Nematoda Life Stage, in situ reporter) PMID:15338614
- rib-1: (L4 larva Ce, in situ reporter) PMID:28068429; (L3 larva Ce, in situ reporter) PMID:28068429; 1 more
- unc-64: (Nematoda Life Stage, in situ reporter) PMID:9614171
- elpc-1: (Nematoda Life Stage, in situ reporter) PMID:19593383
- clh-3: (Nematoda Life Stage, in situ reporter) PMID:11078724
- soc-2: (Nematoda Life Stage, in situ reporter) PMID:15338614
- tre-3: (Nematoda Life Stage, in situ reporter) PMID:15338614
- F35D11.3: (Nematoda Life Stage, in situ reporter) PMID:15338614
- dnj-27: (Nematoda Life Stage, in situ reporter) PMID:23641861
- cdk-4 (Cyclin-dependent kinase 4 homolog): (Nematoda Life Stage, in situ reporter) PMID:10518501
- pdhb-1: (Nematoda Life Stage, in situ reporter) PMID:15338614
- tag-196: (Nematoda Life Stage, in situ reporter) PMID:15338614
- rab-30: (Nematoda Life Stage, in situ reporter) PMID:15338614
- cgef-1: (Nematoda Life Stage, in situ reporter) PMID:29515755
- daf-16: (Nematoda Life Stage, in situ reporter) PMID:17244357
- mab-7: (Nematoda Life Stage, in situ reporter) PMID:17959165
- famk-1: (L4 larva Ce, in situ reporter) PMID:31541016
- rpom-1: (Nematoda Life Stage, in situ reporter) PMID:31217501
- cuti-1: (Nematoda Life Stage, in situ reporter) PMID:19357781
- ztf-7: (L4 larva Ce, in situ reporter) PMID:22901814
- gvd-1: (L4 larva Ce, in situ reporter) PMID:37310364; (L3 larva Ce, in situ reporter) PMID:37310364
- amx-2: (Nematoda Life Stage, in situ reporter) PMID:28213524; (Nematoda Life Stage, in situ reporter) PMID:25978500
- dve-1: (Nematoda Life Stage, in situ reporter) PMID:17244357
- egli-1: (Nematoda Life Stage, in situ reporter) PMID:15533247
- nhx-8: (Nematoda Life Stage, in situ reporter) PMID:12021279
- tmem-189: (Nematoda Life Stage, in situ reporter) PMID:15338614
- vps-32.1: (Nematoda Life Stage, immunohistochemistry) PMID:19432559
- F53E10.1: (Nematoda Life Stage, in situ reporter) PMID:15338614
- mir-784: (Nematoda Life Stage, in situ reporter) PMID:18981266
- ngat-1: (Nematoda Life Stage, in situ reporter) PMID:11997343
- C08B6.8: (Nematoda Life Stage, in situ reporter) PMID:15338614
- lrk-1: (Nematoda Life Stage, in situ reporter) PMID:19251702
- ifa-1: (Nematoda Life Stage, in situ reporter) PMID:11427699; (Nematoda Life Stage, in situ reporter) PMID:14529618
- Y41D4A.4: (Nematoda Life Stage, in situ reporter) PMID:15338614
- srr-4: (Nematoda Life Stage, in situ reporter) PMID:29293491
- wts-1 (Serine/threonine-protein kinase WARTS homolog): (Nematoda Life Stage, in situ reporter) PMID:19605499
- nas-36: (Nematoda Life Stage, in situ reporter) PMID:15255192
- hrpc-1: (Nematoda Life Stage, in situ reporter) PMID:17244357; (Nematoda Life Stage, in situ reporter) PMID:11997343
- epi-1 (Laminin-like protein epi-1): (Nematoda Life Stage, RNA in situ) PMID:16854972
- lep-5: (L3 larva Ce, in situ reporter) PMID:30956008; (L2 larva Ce, in situ reporter) PMID:30956008
- dbd-13: (Nematoda Life Stage, in situ reporter) PMID:16480708
- mlc-5: (Nematoda Life Stage, in situ reporter) PMID:15338614
- pifk-1B: (Nematoda Life Stage, in situ reporter) PMID:15338614
- ptb-1: (Nematoda Life Stage, in situ reporter) PMID:15338614
- che-14: (Nematoda Life Stage, in situ reporter) PMID:10996790
- calu-1: (Nematoda Life Stage, in situ reporter) PMID:15338614
- ZK632.12: (Nematoda Life Stage, in situ reporter) PMID:15338614
- nex-1 (Annexin): (Nematoda Life Stage, immunohistochemistry) PMID:8601586
- vang-1: (Nematoda Life Stage, in situ reporter) PMID:21912529
- aakg-5: (Nematoda Life Stage, in situ reporter) PMID:24516399
- F37B4.10: (adult hermaphrodite Ce, in situ reporter) PMID:22901814
- pas-5: (Nematoda Life Stage, in situ reporter) PMID:21930893
- rhy-1: (Nematoda Life Stage, in situ reporter) PMID:16980385
- cash-1: (Nematoda Life Stage, in situ reporter) PMID:15338614
- fmo-4: (Nematoda Life Stage, in situ reporter) PMID:15338614
- nonu-1: (Nematoda Life Stage, in situ reporter) PMID:15338614
- mir-250: (Nematoda Life Stage, in situ reporter) PMID:18981266
- ins-18: (Nematoda Life Stage, in situ reporter) PMID:23539137
- ccdc-55: (Nematoda Life Stage, in situ reporter) PMID:22285439
- gly-3: (Nematoda Life Stage, in situ reporter) PMID:15338614
- syg-2: (Nematoda Life Stage, in situ reporter) PMID:19341471
- lim-9: (Nematoda Life Stage, in situ reporter) PMID:17761533
- hosl-1: (Nematoda Life Stage, in situ reporter) PMID:15338614
- F55H12.4: (Nematoda Life Stage, in situ reporter) PMID:19543383
- spk-1 (Serine/threonine-protein kinase spk-1): (Nematoda Life Stage, in situ reporter) PMID:15338614
- magi-1: (Nematoda Life Stage, immunohistochemistry) PMID:19242552
- mig-38: (Nematoda Life Stage, in situ reporter) PMID:15338614
- let-363: (Nematoda Life Stage, in situ reporter) PMID:29515755
- lonp-1: (Nematoda Life Stage, in situ reporter) PMID:15338614
- ing-3: (Nematoda Life Stage, in situ reporter) PMID:19015549
- ins-17 (Insulin-like peptide 17): (Nematoda Life Stage, in situ reporter) PMID:23539137
- nsf-1: (Nematoda Life Stage, in situ reporter) PMID:16769048
- F16A11.1: (Nematoda Life Stage, in situ reporter) PMID:15338614
- ufm-1: (Nematoda Life Stage, in situ reporter) PMID:15338614
- eel-1: (Nematoda Life Stage, in situ reporter) PMID:28445732
- pen-2: (Nematoda Life Stage, in situ reporter) PMID:12110170
- F16B12.6: (L4 larva Ce, in situ reporter) PMID:22901814
- unc-115: (Nematoda Life Stage, in situ reporter) PMID:9728919
- sel-9: (Nematoda Life Stage, in situ reporter) PMID:15338614
- apm-3: (Nematoda Life Stage, in situ reporter) PMID:15995364
- myrf-1: (Nematoda Life Stage, in situ reporter) PMID:15338614
- srh-15: (Nematoda Life Stage, in situ reporter) PMID:15338614
- rab-6.1: (Nematoda Life Stage, in situ reporter) PMID:26891225
- aldo-1: (Nematoda Life Stage, in situ reporter) PMID:21611156; (Nematoda Life Stage, in situ reporter) PMID:15338614
- smo-1: (Nematoda Life Stage, in situ reporter) PMID:15466489; (Nematoda Life Stage, in situ reporter) PMID:15338614
- tba-6: (Nematoda Life Stage, RNA in situ) PMID:12167287
- apa-2: (Nematoda Life Stage, in situ reporter) PMID:16049479
- did-2: (Nematoda Life Stage, in situ reporter) PMID:16049479; (Nematoda Life Stage, in situ reporter) PMID:15338614
- stn-1: (Nematoda Life Stage, in situ reporter) PMID:15338614
- R04F11.5 (Mitochondrial import inner membrane translocase subunit Tim29): (Nematoda Life Stage, in situ reporter) PMID:21611156; (Nematoda Life Stage, in situ reporter) PMID:15338614
- sym-4: (Nematoda Life Stage, in situ reporter) PMID:15338614
- R12E2.13: (Nematoda Life Stage, in situ reporter) PMID:15338614
- K05B2.2: (Nematoda Life Stage, in situ reporter) PMID:24098140
- fkh-7: (Nematoda Life Stage, in situ reporter) PMID:23586691
- sul-3: (Nematoda Life Stage, in situ reporter) PMID:15338614
- inx-10: (Nematoda Life Stage, in situ reporter) PMID:12064609
- dcap-1: (Nematoda Life Stage, in situ reporter) PMID:15338614
- kgb-1: (Nematoda Life Stage, in situ reporter) PMID:30401765; (all stages Ce, in situ reporter) PMID:30291110
- daf-12: (Nematoda Life Stage, in situ reporter) PMID:10859169
- trxr-1: (Nematoda Life Stage, in situ reporter) PMID:22836943

Identifier: WBbt:0006748
Parent terms: is a hermaphrodite-specific anatomical entity; is a sex organ; part of midbody; part of egg-laying apparatus
Child terms with annotated genes: vulval cell (152)
